# COMETT (cytosolic oncogenic antisense to MET transcript)

Organism: Homo sapiens
Source: LncTarD

Positively regulated targets (1):
- SHH (sonic hedgehog signaling molecule): Papillary thyroid carcinoma, ceRNA(miR-355), cell invasion(+);cell growth(+);apoptosis process(-); PMID 31590919

Negatively regulated targets (6):
- CCND1 (cyclin D1): Renal cell carcinoma, cell proliferation(+);cell invasion(+);WNT/beta-catenin signaling pathway(+); PMID 30224058
- CCNE1 (cyclin E1): Renal cell carcinoma, cell proliferation(+);cell invasion(+);WNT/beta-catenin signaling pathway(+); PMID 30224058
- CTNNB1 (catenin beta 1): Renal cell carcinoma, cell proliferation(+);cell invasion(+);WNT/beta-catenin signaling pathway(+); PMID 30224058
- MMP2 (matrix metallopeptidase 2): Renal cell carcinoma, cell proliferation(+);cell invasion(+);WNT/beta-catenin signaling pathway(+);cell cycle(+); PMID 30224058
- MMP7 (matrix metallopeptidase 7): Renal cell carcinoma, cell proliferation(+);cell invasion(+);WNT/beta-catenin signaling pathway(+);cell cycle(+); PMID 30224058
- MMP9 (matrix metallopeptidase 9): Renal cell carcinoma, cell proliferation(+);cell invasion(+);WNT/beta-catenin signaling pathway(+);cell cycle(+); PMID 30224058
